RNF19B (Homo sapiens): relations recorded in curated interaction databases

RNF19B interacts with AP1M1 (IntAct/BioGRID) [PMID 28514442, 32296183, 33961781]; AP3M1 (IntAct/BioGRID) [PMID 28514442, 33961781]; APOL3 (IntAct/BioGRID) [PMID 32296183]; ARL17A (IntAct/BioGRID) [PMID 28514442]; ARL17B (IntAct/BioGRID) [PMID 28514442]; ASGR1 (IntAct/BioGRID) [PMID 32296183]; ATP6V0A1 (IntAct/BioGRID) [PMID 28514442]; BTG4 (BioGRID) [PMID 16709802]; CDC27 (IntAct/BioGRID) [PMID 28514442, 33961781]; CDIPT (IntAct/BioGRID) [PMID 32296183]; CIB2 (BioGRID) [PMID 33961781]; CLEC1A (IntAct/BioGRID) [PMID 32296183]; CPNE7 (IntAct/BioGRID) [PMID 28514442, 33961781]; DDX49 (IntAct/BioGRID) [PMID 28514442, 33961781]; DENND6A (IntAct/BioGRID) [PMID 28514442, 33961781]; DHODH (IntAct/BioGRID) [PMID 32296183]; DIRAS3 (IntAct/BioGRID) [PMID 26186194, 28514442, 33961781]; DNAJB2 (IntAct/BioGRID) [PMID 26186194, 28514442, 33961781]; FAM91A1 (IntAct/BioGRID) [PMID 28514442, 33961781]; FBL (IntAct/BioGRID) [PMID 26186194, 28514442, 33961781]; FDPS (IntAct/BioGRID) [PMID 32296183]; GIMAP5 (IntAct/BioGRID) [PMID 32296183]; GOSR2 (IntAct/BioGRID) [PMID 32296183]; HSDL1 (IntAct/BioGRID) [PMID 28514442, 33961781]; HSP90AA1 (BioGRID) [PMID 22939624].
RNF19B interacts with HSP90AB1 (IntAct) [PMID 22939624]; ICMT (IntAct/BioGRID) [PMID 32296183]; KIAA0753 (IntAct/BioGRID) [PMID 28514442, 33961781]; LETM1 (IntAct/BioGRID) [PMID 28514442]; LGR4 (IntAct/BioGRID) [PMID 28514442]; LTN1 (IntAct/BioGRID) [PMID 28514442, 33961781]; MBLAC2 (BioGRID) [PMID 33961781]; MEST (IntAct/BioGRID) [PMID 32296183]; MFSD5 (IntAct/BioGRID) [PMID 32296183]; MS4A1 (IntAct/BioGRID) [PMID 32296183]; NCS1 (BioGRID) [PMID 33961781]; NEK9 (IntAct/BioGRID) [PMID 28514442, 33961781]; NIPAL4 (IntAct/BioGRID) [PMID 32296183]; PALS1 (IntAct/BioGRID) [PMID 28514442, 33961781]; PIK3CA (IntAct/BioGRID) [PMID 28514442, 33961781]; PIK3CB (IntAct/BioGRID) [PMID 28514442, 33961781]; PIK3R1 (IntAct/BioGRID) [PMID 28514442, 33961781]; PIK3R2 (IntAct/BioGRID) [PMID 28514442, 33961781]; PPP1CC (IntAct/BioGRID) [PMID 21382349]; PRNP (BioGRID) [PMID 36543142]; RAP1GDS1 (IntAct/BioGRID) [PMID 32296183]; RNF149 (BioGRID) [PMID 33961781]; SACM1L (IntAct/BioGRID) [PMID 32296183]; SEC22A (IntAct/BioGRID) [PMID 32296183]; SEC23A (IntAct/BioGRID) [PMID 32296183].
RNF19B interacts with SELENOK (IntAct/BioGRID) [PMID 32296183]; SLC30A3 (IntAct/BioGRID) [PMID 32296183]; ST7 (IntAct/BioGRID) [PMID 28514442, 33961781]; TAP1 (IntAct/BioGRID) [PMID 32296183]; TMEM100 (IntAct/BioGRID) [PMID 32296183]; TMEM120B (IntAct/BioGRID) [PMID 32296183]; TMEM208 (IntAct/BioGRID) [PMID 32296183]; TMEM31 (BioGRID) [PMID 32296183]; TNF (IntAct/BioGRID) [PMID 32296183]; TOLLIP (BioGRID) [PMID 33961781]; TRAPPC2 (IntAct/BioGRID) [PMID 28514442, 33961781]; TRAPPC2B (IntAct/BioGRID) [PMID 28514442, 33961781]; TSPAN2 (IntAct/BioGRID) [PMID 32296183]; TUBB3 (IntAct/BioGRID) [PMID 28514442, 33961781]; UBB (IntAct/BioGRID) [PMID 28514442, 33961781]; UBC (BioGRID) [PMID 16196087]; UBE2D2 (BioGRID) [PMID 29643511]; UBE2D3 (BioGRID) [PMID 27485036]; UBE2L3 (IntAct/BioGRID) [PMID 16709802, 29643511]; UBE2L6 (IntAct/BioGRID) [PMID 16709802]; UCKL1 (IntAct) [PMID 16709802]; USP12 (IntAct/BioGRID) [PMID 28514442, 33961781]; USP15 (IntAct/BioGRID) [PMID 28514442, 33961781]; USP22 (IntAct/BioGRID) [PMID 28514442, 33961781]; USP4 (IntAct/BioGRID) [PMID 28514442, 33961781].
RNF19B interacts with USP46 (IntAct/BioGRID) [PMID 28514442, 33961781]; VPS13A (IntAct/BioGRID) [PMID 28514442, 33961781]; VPS13C (IntAct/BioGRID) [PMID 28514442, 33961781]; WDR11 (IntAct/BioGRID) [PMID 28514442, 33961781]; WDR20 (IntAct/BioGRID) [PMID 28514442, 33961781]; WDR48 (IntAct/BioGRID) [PMID 28514442, 33961781]; XPR1 (IntAct/BioGRID) [PMID 28514442, 33961781]; ZMYM4 (IntAct/BioGRID) [PMID 28514442, 33961781].